GO term: cell surface receptor signaling pathway via JAK-STAT
Species: Rattus norvegicus
Database: Gene Ontology annotations
Description: A cell surface receptor signaling pathway in which ligand binding causes the receptor to dimerize, bringing the receptor-associated JAKs into close proximity. The JAKs then phosphorylate and activate each other on tyrosine residues.This leads to the activation of associated STAT protein, causing the STATs to dissociate from the receptor, translocate to the nucleus. The pathway ends with regulation of target gene expression by STAT proteins.
Identifier: GO:0007259
Synonyms: JAK-STAT signal transduction; receptor signaling pathway via JAK-STAT
Parent terms: is a cell surface receptor signaling pathway via STAT
Aspect: biological process
Evidence codes: IBA biological aspect of ancestor; IDA direct assay; IEA electronic annotation; IMP mutant phenotype; ISO sequence orthology; ISS sequence or structural similarity; TAS traceable author statement

Genes annotated directly (28):
- Ctf2 (cardiotrophin 2): involved in, IBA
- Jak2 (Janus kinase 2): acts upstream of or within, ISO | involved in, IDA PMID:11064147; IBA; IEA; ISO
- Socs5 (suppressor of cytokine signaling 5): involved in, IEA
- Csf2rb (colony stimulating factor 2 receptor subunit beta): involved in, IBA; IEA; ISO
- Stat3 (signal transducer and activator of transcription 3): involved in, TAS PMID:8530402; IBA; IEA; ISO
- Tnf (tumor necrosis factor): involved in, IDA (occurs in brain pericyte; positively regulates interleukin-6 production) PMID:29702085
- Stat1 (signal transducer and activator of transcription 1): involved in, TAS PMID:11024034; IMP PMID:12191995; IBA; IEA; 1 more
- Ghr (growth hormone receptor): involved in, IDA (part of growth hormone receptor signaling pathway) PMID:8063815
- Stat5b (signal transducer and activator of transcription 5B): acts upstream of or within, ISO | involved in, IDA PMID:11064147; IBA; IEA
- Stat4 (signal transducer and activator of transcription 4): involved in, TAS PMID:11024034; IMP PMID:12191995; IBA; IEA; 1 more
- Il15ra (interleukin 15 receptor subunit alpha): involved in, IMP PMID:19747902
- Ager (advanced glycosylation end product-specific receptor): involved in, IMP PMID:11180401
- Ctf1 (cardiotrophin 1): involved in, IBA
- Pkd1 (polycystin 1, transient receptor potential channel interacting): acts upstream of or within, ISO | involved in, ISO
- Jak3 (Janus kinase 3): involved in, IBA
- Cntf (ciliary neurotrophic factor): involved in, IDA PMID:15342787; IBA
- Socs3 (suppressor of cytokine signaling 3): involved in, TAS PMID:12163036; IDA PMID:12239110
- Prlr (prolactin receptor): acts upstream of or within, ISO
- Lif (LIF, interleukin 6 family cytokine): acts upstream of, ISO
- Clcf1 (cardiotrophin-like cytokine factor 1): acts upstream of or within, ISO | involved in, IEA
- Ifnl1 (interferon, lambda 1): involved in, IEA
- Stat6 (signal transducer and activator of transcription 6): involved in, IBA; ISO
- Socs1 (suppressor of cytokine signaling 1): acts upstream of or within, ISO
- Stat5a (signal transducer and activator of transcription 5A): acts upstream of or within, ISO | involved in, IDA PMID:11064147; IBA; IEA
- Il6st (interleukin 6 cytokine family signal transducer): acts upstream of positive effect, ISS; ISO | involved in, ISO
- Ifnb1 (interferon beta 1): acts upstream of, ISO | involved in, ISO
- Ifnl3 (interferon, lambda 3): involved in, IEA
- Hamp (hepcidin antimicrobial peptide): acts upstream of or within, ISO

Genes annotated directly: involved in, ISO (17):
- Tslp (thymic stromal lymphopoietin)
- Il6 (interleukin 6)
- Ifnar1 (interferon alpha and beta receptor subunit 1)
- Csf2ra (colony stimulating factor 2 receptor subunit alpha)
- Il6r (interleukin 6 receptor)
- Tnfrsf1a (TNF receptor superfamily member 1A)
- Prmt2 (protein arginine methyltransferase 2)
- Il4 (interleukin 4)
- Il2rg (interleukin 2 receptor subunit gamma)
- Ifnar2 (interferon alpha and beta receptor subunit 2)
- Erbb4 (erb-b2 receptor tyrosine kinase 4)
- Gh1 (growth hormone 1)
- Fgfr3 (fibroblast growth factor receptor 3)
- Ifng (interferon gamma)
- Il4r (interleukin 4 receptor)
- Stat2 (signal transducer and activator of transcription 2)
- Il13ra1 (interleukin 13 receptor subunit alpha 1)

Genes annotated directly: involved in, IEA; ISO (12):
- Il13 (interleukin 13)
- Cd40 (CD40 molecule)
- Csf2 (colony stimulating factor 2)
- Il12b (interleukin 12B)
- Lep (leptin)
- Il31ra (interleukin 31 receptor A)
- Il5ra (interleukin 5 receptor subunit alpha)
- Il5 (interleukin 5)
- Il23a (interleukin 23 subunit alpha)
- Jak1 (Janus kinase 1)
- Tyk2 (tyrosine kinase 2)
- Ctr9 (CTR9 component of Paf1/RNA polymerase II complex)
